Organism: Homo sapiens
Source: Rat Genome Database disease ontology annotations
Evidence codes: IAGP association of genotype and phenotype

Genes annotated directly (1):
- ZFHX4 (zinc finger homeobox 4): IAGP from ClinVar; IAGP from ClinVar PMID:25741868; IAGP from ClinVar PMID:28492532

Disease: hereditary congenital ptosis 1
A hereditary congenital ptosis that has material basis in autosomal dominant inheritance.
Identifier: DOID:0061149
Synonyms: PTOS1
Parent terms: is a autosomal dominant disease; is a congenital ptosis
